PMC6996923-elife-46981-supp2.xlsx-PAX7 Up Only Vs OCT4-Column ID
Homo sapiens, Enrichr library Rummagene signatures

Study: PMC6996923
Set type: gene sets mined from supplementary tables of open-access papers
Resource: https://rummagene.com/

Labelled up (930):
SMYD2, ZNF880, SEMA3G, TBC1D32, TIFA, YBX3, GPHN, LRIG3, SULT1A4, CENPB, DUSP10, FMNL3, MARVELD1, ULBP3, RNF40, NTF3, ACTR1B, ABCB10, FAM13A, PSD3, KLF4, EVL, KCNF1, TCF25, ISY1,
RBBP9, RAI1, ZNF266, MSC, CCDC102A, LRCH2, ZBTB1, CTDSP1, TENM4, CYTH2, ZNF428, BCAR3, RAD9A, PDLIM7, KBTBD7, FAM53B, ST3GAL3, DVL2, KAZN, DENND6A, MYH13, DIS3L2, GLT8D2, BIVM, E2F2,
WASH2P, ATPSCKMT, TBC1D5, EMID1, BEND5, ROBO1, SULF2, TAS2R46, CEP164, HEY1, TRA2B, DICER1, ZNF221, HDAC7, LCOR, PARD3B, NREP, RCOR3, PARVB, TLN2, SMIM13, PURA, COQ7, CDK2, AASDHPPT,
TASOR2, NFIA, SPACA6, MOCS3, DYNC2I1, HUNK, KANK2, DPY19L2P1, SPARCL1, FOSL2, CEP170, RAB3IL1, BCL2, PCDHB9, ING3, WASH6P, AMER1, TENM3, ZFP30, CNRIP1, MKLN1, PDE1C, PODXL2, SYNJ2, LSS,
MAST4, TMEM131, PDE8A, GAS1, SFMBT2, PCDH18, THEM4, MOB3A, FAM168B, PHF14, SLC25A24, ZNF595, STK40, COL8A2, SLC39A9, TNIP1, MCTS2, FAT1, SDK1, RIC1, NAA16, LIN54, TNRC18, POMT2, GRIA2,
CLBA1, CCN1, SPAG9, MOXD1, CHURC1-FNTB, EEFSEC, REV1, HHAT, PKP1, TPRA1, AMPD2, CHRNA9, AKR1C4, DIP2B, EID2B, MAPKBP1, XXYLT1, EYA3, GSN, TAS2R45, FSTL1, PPP1R11, PXMP2, SP3, ZNF235,
ST3GAL1, RXYLT1, CRAT, TTL, PRL, ZNF250, ZNF395, TNPO1, RGS12, RBM22, MED31, CCP110, AKR7A3, SETBP1, C1QTNF7, H4C2, L3HYPDH, NOP53, C1QTNF3, MCL1, MAGEH1, ADAMTS10, IFT38, ZNF354B, CS,
ZNF708, GNAS, FRYL, CADM4, COL5A1, SCUBE3, ARSI, DISP1, KIAA1549L, WASHC1, CSTPP1, C1QTNF6, DUSP7, SLC35D1, PLEKHA2, DCXR, GAS2, ZNF292, SLC30A4, TMEM130, SSH2, OSR2, KIRREL1, SCARF2, JOSD1,
CIBAR1, ZNF287, TDO2, SLC16A14, RGS3, PIBF1, FOXK2, ANP32B, CDK19, ADAM28, TRMT9B, TBC1D9B, MATN2, NTN3, EVC, ACBD6, EFEMP1, PCDH7, CILK1, CC2D2A, EEF1AKMT3, FIBIN, NT5C3A, CD99L2, RICTOR,
SLC25A52, SH3GLB2, PDE11A, H4C15, FOXC1, PRKACB, SLFN13, ZNF248, GRK5, LZTFL1, GAB2, DLC1, COL6A3, ISY1-RAB43, TTLL1, SZT2, H2AZ2, ACOT1, ZNF718, RND3, H4C8, SREK1, MED12, UTRN, PCDHB10,
STC1, UTP14C, MIPOL1, CDC42EP5, TMEM231, FRMD4A, NSD3, SSTR2, SULT1A3, TAS2R20, GLCE, ZNF561, SUSD1, H1-4, CLMP, SYDE1, H2BC5, SENP5, KIAA1614, H4C9, SNX1, PLP2, CXCR4, NDFIP1, SFT2D3,
BORCS7, PCDHA6, THG1L, MAP3K20, CCNL2, AKR7L, INTS9, RGL1, AMOTL1, RNF122, WASH4P, JUND, SEMA6B, CDYL2, RNF111, H4C14, H2AC4, THEM6, JUN, PPP1R3D, PRKCB, SIM2, ZNF846, PCDHA8, SEPSECS,
RUNX1, ACAD9, ARHGAP28, FAHD1, NAB1, COL5A3, IL17RD, SPSB3, TP53RK, INIP, C5, NPTX2, CCNE2, FAM89B, EFNB1, STARD9, SIRAL2, DAGLA, NAP1L5, TCHP, ADCY7, ZNF852, FLRT3, CEP19, MAST2,
CAMSAP1, VPS13B, RNF123, PTGER4, FADS1, MVK, ZNRF3, SRF, EPHB2, LAMA4, ZFP1, TEX264, ARHGAP15, MBP, GTF2F1, TMEM107, DPY19L2, H4C13, TSPOAP1, CRTC3, DAAM1, PFKFB3, LTBP4, TBC1D2B, TCEAL9,
FOXS1, MMAB, AKR7A2, PACC1, TAS2R31, BMF, H4C11, MDFI, THAP7, PSTPIP2, LUM, CHSY1, SLC25A51, PRDM16, TRIM68, CEP89, XPNPEP2, MEST, LPGAT1, UTP14A, UBE4A, TAS2R30, SLC35E2B, TAS2R43, CRTAP,
ZNF728, STXBP6, XRCC1, ZFHX3, LGI2, PPP1R9B, LFNG, OAF, H2AC21, FZD4, KIF21B, CMTM3, APLN, GHR, PHF21A, INVS, B3GLCT, AQP3, SPOP, ZFX, ZC3H8, NFRKB, EIF3F, FKBP7, HMGCLL1,
SCCPDH, SLC8A1, ZDHHC9, FAM43A, HRH1, AKR1C2, ALDH4A1, H2BC26, ZNF711, ALKBH2, GALC, ZKSCAN2, ABCA2, MACROH2A1, RXRA, DNAJC9, ELF4, WDR7, FAT4, TTC28, MACROH2A2, WDR19, P2RX3, ZNF467, TMEM97,
ERBIN, ACKR3, NETO2, PRDM4, JAZF1, SESTD1, FOXP2, RBL1, WASF1, FXYD6, TUB, MMP23B, ACOT2, DNAJB12, GNA11, ROCK2, ABHD14A, PARD6G, KLHL14, CHST3, CTSO, MTMR4, MC4R, RFTN1, ZNF284,
THRA, LPIN2, H4C6, RCOR1, ZNF32, PLD1, ZNF740, NET1, NFIL3, SIX2, PCOLCE, FNDC3B, BARX1, APBA2, ZNF732, RGS7, ZNF764, SOX4, RPS6KA3, ZNF90, IFT22, PCNX4, PITX1, WDR73, CEP41,
PLEKHG1, HERC2, WNT3, TRAM1L1, GADL1, VHL, ACADL, POLA1, FOS, DUSP9, FTO, SLFN11, IL4R, MBTPS1, CEMIP2, SULT1A1, SERTAD4, RAB33A, SPOCK3, RNF144A, SH2D3C, PPM1L, PACRGL, TANK, TMEM185B,
SLC44A2, ZBTB34, BTRC, INTS6L, TBC1D9, FBLN1, NXT1, MAML2, SIM1, METTL24, IL6ST, RAVER2, TMEM132A, CIRBP, NLRP1, RRBP1, CCDC3, RBM4B, CFAP44, OXR1, ZNF512B, GAB4, IFT88, FBXO17, AEBP2,
LIPG, RHBDD2, JAGN1, KCTD12, RGCC, HSPA12B, FAM168A, DDHD1, NRM, NFATC4, ARIH1, GPR161, PCDHB14, ZFP91, PAX3, SEPTIN6, EEF1AKMT1, DOCK6, BTBD9, GSG1L, PARD3, LRRC28, TRAF3, AKR1C1, KALRN,
TMEM121, ITPKB, MSL3, SIK1, FBXO42, TMEM45A, CRISPLD2, MORC3, ANAPC2, DCAKD, FKBP9, FARP1, MYCBP2, SMAD7, ZNF688, CDK6, KBTBD11, TBC1D4, FANCB, CSNK1G1, PCGF1, ZAP70, WASH3P, RUFY2, SUN2,
MERTK, B3GALNT1, SULT1A2, RNF149, GSK3B, ZNF180, IFT46, ADRA2C, USP42, TMEM106C, TK2, CLN5, SNAI2, NXF1, IDUA, APPL2, DDHD2, ZNF562, FBN2, OLFML1, STAG1, PCDHB12, RAPGEF6, ARL2BP, DMRT2,
DOCK7, NEK6, SIGMAR1, NHERF2, PAM, HEY2, NENF, MXD3, DPY19L2P2, ZHX3, DCN, CYTH3, SARM1, TAS2R36, PCDHB11, BTBD7, MED17, GPR135, ST3GAL4, DIXDC1, CBFB, FANCC, ADAMTS15, LBX1, MARCHF3,
EGLN1, MBNL1, GPR156, TRMT5, PCDH17, BCAT2, CFAP20DC, CEP57L1, KIAA0586, EZH2, PBRM1, PHF10, SDC3, ITGA9, GXYLT2, ENC1, CHODL, SSBP2, H4C12, ERCC5, ST3GAL2, ATP7B, MBLAC2, KIDINS220, FMR1,
USP16, NTN1, SCARA5, CANT1, TTC23, BPHL, PDCD4, MMACHC, AQP4, PHKA1, METAP1D, CEP295, IFI44, COQ6, C1QTNF2, CCN4, ADAMTS17, NAGLU, PLK2, MPP3, HGSNAT, TSC2, SYT11, GNE, SIK2,
DENND2B, CFH, DMRT3, ASB13, ZNF239, KCNA5, ELOVL2, NBAS, HDAC8, ZNF726, VPS11, H6PD, LRRC58, AMOT, ELAC1, ITPRIPL2, VPS37D, AIP, ARB2A, ALG9, ZNF664, HP1BP3, PARP8, SRSF6, BAG1,
LRIG1, ARPIN, SYDE2, PXDN, POLE4, REP15, GPC3, UBTD2, DCLRE1B, NECTIN1, STAT2, PTGFRN, VTI1A, SCN9A, H4C1, TUBGCP2, LRRC3, CCDC15, PCDH9, NME6, SNAPIN, POGLUT3, CORO1A, AADAT, RLIM,
PCED1A, COLGALT2, ODC1, GPRASP1, DYRK3, FARS2, H4C3, ODF2, TBC1D24, EMP3, LOXL1, ADCYAP1R1, NOTCH2, EPC2, CHD9, SELENBP1, MNS1, NDRG3, PM20D2, CDK8, TAS2R50, DDR2, GUCY1A1, FAM171A1, SCN7A,
ZFHX4, LYPD6B, MATCAP1, ZBTB26, EPB41L2, LIN52, B3GALT6, FNDC3A, RAB32, EBF3, EGFLAM, PLCD4, LRRC3B, OGFOD3, CBX6, ABHD14B, TXNRD3, LRP1B, HNRNPDL, CRYBG3, HS3ST3A1, BEX3, SMTN, HS3ST3B1, SETD2,
SGPP1, DCAF12, H4C4, ZNF518B, PMP22, CCDC134, FXYD6P3, IGSF3, SAMD13, FOSB, CLCC1, MGA, NEK1, TBCK, DOC2B, KLF6, ATXN7L3B, B3GNT5, CNOT6, SEPTIN11, MGAT3, CCDC57, RTL5, AKR1C3, BBS12,
STOX2, ZNF697, ZNF716, ATXN7L2, MAP4K4, ULBP2, MBNL3, ATAD2, H4C5, SLC1A4, NOTCH3, RWDD2B, SIMC1, MDFIC, SNRK, PTPRT, FIGNL1, BICD2, LPIN1, CSAD, OSBPL6, TAS2R33, MANEA, PAX7, DDAH2,
DUSP1, NELFCD, PAF1, ZNF362, EFNA1, EMILIN1, ZNF473, ENOX1, SCUBE1, SIAH2, COL6A6, DCAF7, RECK, IGFBP2, ATRN, TSPO, TRAK1, TMPO, ZNF335, GLE1, KCTD20, WASF3, RPS15, PIGM, ACSS1,
H4C16, ZNF384, DCAF10, SCLT1, PIGX, ID3, NEURL1B, FAT3, PIK3R3, BRME1, ZNF558, FAM217B, BCL7C, FAM43B, IFT172, EXO5, ELK4, SOBP, METRNL, RNF216, TSKU, ZRANB3, ZNF117, RBMS2, IL1RAPL1,
ADORA2B, ULBP1, TBX1, SETDB1, INKA1, SLC35E2A, ATAT1, ZNF490, ZNF557, DPYSL4, RPS6KA4, INSIG1, FNTB, LMO3, CREB5, CCN2, USP21, LRP12, AKT1S1, SMARCE1, HOXA11, H2AC8, KRABD3, TIMP2, TAS2R19,
SMIM8, SIL1, BBS5, MTR, BMP1, ADGRB2, LGALS8, SLC25A25, SPICE1, ZNF3, LEFTY1, DOP1B, GNPDA2, NGFR, ZKSCAN7, MYF5, MED23, USP46, CARS2, IFT43, SDC2, DCHS1, TNFRSF19, GUCY1B1, ADGRA2,
NDUFV1, CLTA, IQCE, GTPBP6, SOCS3
